Organism: Homo sapiens
Source: Enrichr library DisGeNET
Set type: genes associated with a disease
Resource: https://www.disgenet.org

Genes (13):
- FLG (filaggrin)
- GJB2 (gap junction protein beta 2)
- KLKB1 (kallikrein B1)
- KRT1 (keratin 1)
- KRT16 (keratin 16)
- KRT17 (keratin 17)
- KRT6A (keratin 6A)
- KRT6B (keratin 6B)
- KRT6C (keratin 6C)
- KRT80 (keratin 80)
- KRT9 (keratin 9)
- MTOR (mechanistic target of rapamycin kinase)
- SLURP1 (secreted LY6/PLAUR domain containing 1)

Gene set: Pachyonychia Congenita
